Organism: Mus musculus
Source: miEAA, MNDR precursor

microRNAs (2):
mmu-mir-34a, mmu-mir-34b

microRNA set: Retinoblastoma
